Organism: Homo sapiens
Source: CellMarker 2.0
Tissue: Ileum
Condition: normal

Marker genes (3):
- PCNA (proliferating cell nuclear antigen): experiment (PMID 34309190)
- TUBA1B (tubulin alpha 1b): experiment (PMID 34309190)
- MKI67 (marker of proliferation Ki-67): experiment (PMID 34309190)

Cell type: Cycling transient-amplifying cell, Ileum
Papers: Single-cell transcriptomics reveals immune response of intestinal cell types to viral infection. Molecular systems biology 2021 (PMID 34309190)
